# Colon HDC-135 PDB:200094 HDC-135 CRC65

Organism: Homo sapiens
Source: Enrichr library ProteomicsDB 2020
Set type: proteins with high abundance in a cell line or tissue by mass spectrometry
Resource: https://www.proteomicsdb.org/

Genes (388):
PTPRF, GPBP1, ALKBH3, ALDH3A1, CTDSPL, ZBTB2, GPC1, GOT2, DCTD, PDZD8, ADI1, SUSD2, ENO2, OXR1, GPRC5C, NOL3, TCF25, RIN1, PCBD1, WDR54, ALKBH4, HPDL, FHIP1A, SVIL, RETSAT,
GFPT1, COX19, LGALS3BP, SHMT2, ADAM9, RNF149, REEP4, RALGPS2, STBD1, MANSC1, SLC25A36, CHMP4C, BAD, JUND, ABL2, PODXL2, PPP1R35, FAM168A, TRAM1, LTBR, WWC3, ICA1, ADAT2, FCHO2, BCL9,
EPN2, HNRNPLL, GPRIN1, PAFAH1B2, CRIM1, ASB9, NANS, SUGP2, ZNF773, PATJ, ZNF516, CASZ1, CLIP1, C11orf68, MAST4, ZFAND2B, LETMD1, CUL7, GDF15, MYO10, RPL18, LRP10, TMEM132A, AGPAT2, PREB,
OTUD7B, TRIP11, ANXA1, WNK2, BNIP3L, KDM6A, PACSIN3, ARHGAP39, IGFBP3, EEPD1, CLPB, FAM50A, UBE3B, WWC1, SOD3, LPIN1, HDLBP, TMEM41B, DTYMK, ARHGAP35, TMSB4X, NPC2, SEPTIN3, MDK, STAP2,
KIF3C, MAP2K3, CCT3, RTKN, SH3BP4, GPRC5A, SASH1, PTMS, LONP1, ARL15, KCTD9, TCEAL4, PFKFB3, CTIF, ANXA3, MPLKIP, TBC1D8, SLC25A4, SLC20A1, TMT1B, MYO6, LCLAT1, BCAR1, VPS28, NHSL3,
KIF1B, HMGB2, DGAT1, BCOR, MYOF, KLC3, ATG5, KLHL11, CLDN4, LYST, IGF1R, BARD1, RPL36, TNFRSF10B, CLPP, GOLGA4, CHCHD4, MACC1, PLXNA2, WWTR1, REPIN1, ERF, ARHGAP21, ATN1, PPDPF,
TNK1, GCLC, HMOX2, FZD6, ELOVL1, COBL, ZNF629, SIPA1L3, MAPK8IP3, JAG1, ITPKB, CCNT2, TTC21B, BUB1, RPS27L, TPCN1, D2HGDH, FOSL1, PRDX2, UGCG, TXN, TMUB2, PPP1R14C, PLAU, IFITM3,
MACROD1, TMEM131, FBXL15, NIPA1, RPL22L1, PIAS2, BCAR3, DAB2IP, CAMKMT, CTTN, SOAT1, PTGR1, ZDHHC6, TMEM123, KIAA1191, GPATCH2, TNFRSF10A, CMTM4, CEP192, LACTB2, EBAG9, STARD13, ALDH1A3, APOL2, CDK16,
UBE2J2, WASH6P, HLCS, ESRP2, DTNB, DCAF6, MST1R, NFU1, PDE12, ARHGEF12, ANKRD28, TYW5, NTAN1, RPL35, TSPAN1, POLR1H, TMCO4, RPP25, RAP1GAP, FAAP100, SRGAP1, TJP2, ARAP2, RASAL2, LATS1,
ARHGEF17, IGFBP4, TRIM3, TTC19, CDC42BPG, PHLDA1, AJUBA, TLE1, PCBP1, IRS1, NIPSNAP1, MAPK13, B3GALT6, GALNT5, PSMB7, APLP2, ARFIP2, NCEH1, HDAC8, POLR1F, SLC9A6, EGFR, EHBP1, AMDHD2, ATP1B1,
MED27, KDM4A, SNX14, SLC12A4, TRAPPC12, PHYH, STIM2, STEAP1, RBKS, SYNE1, CDK8, MMACHC, SHANK2, PCSK9, RRN3, GIPC2, SACK1G, FUCA2, ANKRD54, RUFY2, USP40, FAHD2A, MAF1, AXL, LARP6,
WWC2, SCD5, HYI, MED11, MTAP, SSH2, PNPO, PYROXD1, OBSL1, NPEPL1, DYNLT3, SAMD4B, MPZL2, HABP4, AHNAK2, DECR2, SHROOM3, KLC2, ADK, PSD3, CD320, ITSN1, SHB, FZD7, PHF21A,
MT-ND6, KDELR3, TMEM128, NUDT14, ARL4C, TGFB2, C1D, TBC1D2, ANKFY1, RPL32, ZFYVE27, PTRH1, PTRHD1, MDH1, HJURP, SLC5A3, HS1BP3, ARHGAP29, SYTL2, YPEL5, KIF1C, SLC35B3, TNS3, QTRT1, FXN,
FCER1G, ALS2, PDPK1, NFIC, SERINC5, MRPL42, RPS29, LRRC1, ALDH1A1, STMN2, PDXK, GAA, DIP2A, PTMA, SNX7, CROCC, SLCO4A1, CNNM4, DNAJC25, WRNIP1, REST, KLHL22, SORBS3, ANKRD22, EZR,
CDCA3, CDS1, TMSB10, DHRS3, AHDC1, ANTXR2, CRADD, XPA, ARHGAP8, CHCHD10, CORO7, CDCP1, SENP6, IBA57, TWF1, P3H4, SLC39A6, TSLIG3C, SIK2, TAB2, CAD, MED13L, SMYD2, CRTC3, TP53I3,
RTN4, ATG16L1, SERGEF, TBX3, CCT8, LIPA, ARSA, ERO1B, PEX13, SPR, KCNN4, MAGI3, PYCR1
